Organism: Rattus norvegicus
Source: miEAA, GO Annotations indirect mature

microRNAs (1):
- rno-miR-27a-5p

microRNA set: positive regulation of intracellular cholesterol transport (GO:0032385)
